Chikungunya virus infection
Homo sapiens, miEAA, MNDR precursor

microRNAs (3):
hsa-mir-503, hsa-mir-638, hsa-mir-744
